Organism: Canis lupus familiaris
Source: Gene Ontology annotations
Aspect: biological process
Evidence codes: IBA biological aspect of ancestor; IEA electronic annotation

Genes annotated directly (2):
- FCN2 (ficolin 2): involved in, IBA; IEA
- MASP2 (MBL associated serine protease 2): involved in, IBA; IEA

Genes annotated directly: involved in, IEA (5):
- MASP1 (MBL associated serine protease 1)
- COLEC11 (collectin subfamily member 11)
- MBL1 (mannose binding lectin 1)
- LOC119868926 (mannose-binding protein A-like)
- COLEC10 (collectin subfamily member 10)

GO term: complement activation, lectin pathway
Any process involved in the activation of any of the steps of the lectin pathway of the complement cascade which allows for the direct killing of microbes and the regulation of other immune processes.
Identifier: GO:0001867
Synonyms: complement cascade, lectin pathway
Parent terms: is a complement activation; is a innate immune response
